# respiratory failure

Organism: Homo sapiens
Source: Rat Genome Database disease ontology annotations
Evidence codes: EXP inferred from experiment; IAGP association of genotype and phenotype; IEP expression pattern; ISO sequence orthology

A lung disease characterized by inadequate gas exchange by the respiratory system.

Genes annotated directly (120):
- HEXB (hexosaminidase subunit beta): IAGP from ClinVar PMID:28492532
- OPRM1 (opioid receptor mu 1): EXP from CTD PMID:27192616
- KCNQ1 (potassium voltage-gated channel subfamily Q member 1): IAGP from ClinVar PMID:12566525
- SMN1 (survival of motor neuron 1, telomeric): IAGP from ClinVar PMID:17761649
- ABO (ABO, alpha 1-3-N-acetylgalactosaminyltransferase and alpha 1-3-galactosyltransferase): EXP from CTD PMID:32558485
- ABCA3 (ATP binding cassette subfamily A member 3): IAGP PMID:22068586
- PLAT (plasminogen activator, tissue type): EXP from CTD PMID:25331496
- NUP188 (nucleoporin 188): IAGP PMID:32275884
- GC (GC vitamin D binding protein): disease progression, IEP PMID:12545009
- PNKP (polynucleotide kinase 3'-phosphatase): IAGP from ClinVar PMID:10446192
- IGF1R (insulin like growth factor 1 receptor): EXP from CTD PMID:20620343
- CREBBP (CREB binding lysine acetyltransferase): IAGP from ClinVar PMID:25741868
- AGTPBP1 (ATP/GTP binding carboxypeptidase 1): IAGP from ClinVar PMID:25741868
- TTN (titin): IAGP from ClinVar PMID:22335739
- ALDH18A1 (aldehyde dehydrogenase 18 family member A1): IAGP from ClinVar PMID:28492532
- SPOP (speckle type BTB/POZ protein): IAGP from ClinVar PMID:25741868
- POLR3A (RNA polymerase III subunit A): IAGP from ClinVar PMID:25741868
- SNUPN (snurportin 1): IAGP from ClinVar PMID:25741868
- IGHMBP2 (immunoglobulin mu DNA binding protein 2): IAGP from ClinVar PMID:28492532
- GUCY2D (guanylate cyclase 2D, retinal): IAGP from ClinVar PMID:10951519
- VRK1 (VRK serine/threonine kinase 1): IAGP from ClinVar PMID:19646678
- TNFRSF13B (TNF receptor superfamily member 13B): IAGP from ClinVar PMID:16007086
- HESX1 (HESX homeobox 1): IAGP from ClinVar PMID:19093031
- KCNH2 (potassium voltage-gated channel subfamily H member 2): IAGP from ClinVar PMID:25741868
- CACNA1S (calcium voltage-gated channel subunit alpha1 S): EXP from CTD PMID:19822448
- CHIT1 (chitinase 1): IAGP from ClinVar PMID:25741868
- TBX6 (T-box transcription factor 6): IAGP from ClinVar PMID:28492532
- SPATA7 (spermatogenesis associated 7): IAGP from ClinVar PMID:25741868
- COL12A1 (collagen type XII alpha 1 chain): IAGP from ClinVar PMID:25741868
- IFT80 (intraflagellar transport 80): EXP from CTD PMID:17468754
- PIGK (phosphatidylinositol glycan anchor biosynthesis class K): IAGP from ClinVar PMID:25741868
- SLX4 (SLX4 structure-specific endonuclease subunit): IAGP from ClinVar PMID:21240277
- ASAH1 (N-acylsphingosine amidohydrolase 1): IAGP from ClinVar PMID:24355074
- TPH2 (tryptophan hydroxylase 2): ISO PMID:35715469
- MYBPC3 (myosin binding protein C3): IAGP from ClinVar PMID:16199547
- CTNNA1 (catenin alpha 1): IAGP from ClinVar PMID:28492532
- DARS2 (aspartyl-tRNA synthetase 2, mitochondrial): IAGP from ClinVar PMID:17384640; IAGP from ClinVar PMID:25741868
- PURA (purine rich element binding protein A): IAGP from ClinVar PMID:25741868
- CARD11 (caspase recruitment domain family member 11): IAGP from ClinVar PMID:28492532
- ODAD4 (outer dynein arm docking complex subunit 4): IAGP from ClinVar PMID:25741868
- ITGB2 (integrin subunit beta 2): IAGP from ClinVar PMID:28492532
- FBLN5 (fibulin 5): EXP from CTD PMID:12189163
- MBL2 (mannose binding lectin 2): IAGP PMID:18582923
- IL15 (interleukin 15): IEP PMID:20003352
- MECP2 (methyl-CpG binding protein 2): EXP from CTD PMID:19559301
- COL6A2 (collagen type VI alpha 2 chain): IAGP from ClinVar PMID:17886299
- TRIOBP (TRIO and F-actin binding protein): IAGP from ClinVar PMID:24033266
- APC (APC regulator of Wnt signaling pathway): IAGP from ClinVar PMID:17963004
- ECEL1 (endothelin converting enzyme like 1): ISO PMID:10400672
- ITGAM (integrin subunit alpha M): IAGP from ClinVar PMID:25741868
- MAPT (microtubule associated protein tau): EXP from CTD PMID:14595660
- SPG11 (SPG11 vesicle trafficking associated, spatacsin): IAGP from ClinVar PMID:26467025
- DOT1L (DOT1 like histone lysine methyltransferase): IAGP from ClinVar PMID:37827158
- GBE1 (1,4-alpha-glucan branching enzyme 1): IAGP from ClinVar PMID:25741868
- PDYN (prodynorphin): EXP from CTD PMID:6662192
- SYNE2 (spectrin repeat containing nuclear envelope protein 2): IAGP from ClinVar PMID:28492532
- STRA6 (signaling receptor and transporter of retinol STRA6): IAGP from ClinVar PMID:19839040
- SFTPB (surfactant protein B): IAGP PMID:12515908; IAGP PMID:8163685; ISO PMID:12639841; 1 more
- BRAT1 (BRCA1 associated ATM activator 1): IAGP from ClinVar PMID:22279524
- POLG (DNA polymerase gamma, catalytic subunit): IAGP from ClinVar PMID:11555352; IAGP from ClinVar PMID:12210792
- ARHGEF9 (Cdc42 guanine nucleotide exchange factor 9): IAGP from ClinVar PMID:28492532
- CSGALNACT1 (chondroitin sulfate N-acetylgalactosaminyltransferase 1): IAGP from ClinVar PMID:28492532
- COL1A1 (collagen type I alpha 1 chain): IAGP from ClinVar PMID:16786509
- SCN4A (sodium voltage-gated channel alpha subunit 4): IAGP from ClinVar PMID:1310898
- CLCN1 (chloride voltage-gated channel 1): IAGP from ClinVar PMID:10737121
- SLC25A46 (solute carrier family 25 member 46): IAGP from ClinVar PMID:25741868
- CRAT (carnitine O-acetyltransferase): IAGP from ClinVar PMID:28492532
- MGME1 (mitochondrial genome maintenance exonuclease 1): EXP from CTD PMID:23313956
- STXBP1 (syntaxin binding protein 1): IAGP from ClinVar PMID:18414213
- SLC23A1 (solute carrier family 23 member 1): EXP from CTD PMID:11984597
- BICD2 (BICD cargo adaptor 2): IAGP from ClinVar PMID:23664119
- IFIH1 (interferon induced with helicase C domain 1): IAGP from ClinVar PMID:24686847
- GAA (alpha glucosidase): IAGP from ClinVar PMID:11071489
- ACO2 (aconitase 2): IAGP from ClinVar PMID:25741868; IAGP from ClinVar PMID:28492532
- WRN (WRN RecQ like helicase): IAGP from ClinVar PMID:11863428
- HEXA (hexosaminidase subunit alpha): IAGP from ClinVar PMID:10083731; IAGP from ClinVar PMID:12108829
- ALPL (alkaline phosphatase, biomineralization associated): IAGP from ClinVar PMID:24022022; IAGP from ClinVar PMID:25741868
- TRH (thyrotropin releasing hormone): EXP from CTD PMID:1305443
- DNAH9 (dynein axonemal heavy chain 9): IAGP from ClinVar PMID:25741868
- ABCB11 (ATP binding cassette subfamily B member 11): IAGP from ClinVar PMID:10579978
- TBCD (tubulin folding cofactor D): EXP from CTD PMID:27666374
- BLM (BLM RecQ like helicase): IAGP from ClinVar PMID:25741868
- FST (follistatin): ISO PMID:7885475
- PC (pyruvate carboxylase): IAGP from ClinVar PMID:28492532
- IL12RB2 (interleukin 12 receptor subunit beta 2): IAGP from ClinVar PMID:25741868
- WDR37 (WD repeat domain 37): IAGP from ClinVar PMID:25741868
- CTSC (cathepsin C): IAGP from ClinVar PMID:28492532
- COL6A1 (collagen type VI alpha 1 chain): IAGP from ClinVar PMID:15689448; IAGP from ClinVar PMID:20302629
- LZTFL1 (leucine zipper transcription factor like 1): EXP from CTD PMID:32558485
- LZTS1 (leucine zipper tumor suppressor 1): IAGP from ClinVar PMID:28492532
- MEFV (MEFV innate immunity regulator, pyrin): IAGP from ClinVar PMID:10090880
- VARS2 (valyl-tRNA synthetase 2, mitochondrial): IAGP from ClinVar PMID:25741868
- KIT (KIT proto-oncogene, receptor tyrosine kinase): IAGP from ClinVar PMID:25741868
- HYDIN (HYDIN axonemal central pair apparatus protein): IAGP from ClinVar PMID:25741868
- FPR1 (formyl peptide receptor 1): IAGP from ClinVar PMID:28492532
- ACTA1 (actin alpha 1, skeletal muscle): IAGP from ClinVar PMID:25741868
- MORC2 (MORC family CW-type zinc finger 2): IAGP from ClinVar PMID:25741868
- RYR1 (ryanodine receptor 1): IAGP from ClinVar PMID:20301325; IAGP from ClinVar PMID:25741868
- ETFDH (electron transfer flavoprotein dehydrogenase): IAGP from ClinVar PMID:16510302
- UGP2 (UDP-glucose pyrophosphorylase 2): IAGP from ClinVar PMID:25741868
- INPP5E (inositol polyphosphate-5-phosphatase E): IAGP from ClinVar PMID:15786477
- TLK2 (tousled like kinase 2): IAGP from ClinVar PMID:28492532
- CRELD1 (CRELD disulfide isomerase 1): IAGP from ClinVar PMID:25741868
- ARID1A (AT-rich interaction domain 1A): IAGP from ClinVar; IAGP from ClinVar PMID:25741868
- TGFBR1 (transforming growth factor beta receptor 1): IAGP from ClinVar PMID:25741868
- DEF6 (DEF6 guanine nucleotide exchange factor): IAGP from ClinVar PMID:28492532
- PPRC1 (PPARG related coactivator 1): IAGP from ClinVar PMID:25741868
- GJB2 (gap junction protein beta 2): IAGP from ClinVar PMID:10204859
- NEB (nebulin): IAGP from ClinVar PMID:24033266; IAGP from ClinVar PMID:25205138
- PROS1 (protein S): IAGP from ClinVar PMID:25741868
- H1-4 (H1.4 linker histone, cluster member): IAGP from ClinVar PMID:23945933
- MYH7 (myosin heavy chain 7): IAGP from ClinVar PMID:20474083
- TMEM63B (transmembrane protein 63B): IAGP from ClinVar PMID:25741868
- DYNC2H1 (dynein cytoplasmic 2 heavy chain 1): IAGP from ClinVar PMID:19442771; IAGP from ClinVar PMID:23339108
- CHRNB2 (cholinergic receptor nicotinic beta 2 subunit): IAGP from ClinVar PMID:26467025
- NARS2 (asparaginyl-tRNA synthetase 2, mitochondrial): IAGP from ClinVar PMID:28492532
- FRA10AC1 (FRA10A associated CGG repeat 1): IAGP from ClinVar PMID:25741868
- IL18 (interleukin 18): IEP PMID:19357034
- DOCK8 (dedicator of cytokinesis 8): IAGP from ClinVar PMID:25741868
- BRCA2 (BRCA2 DNA repair associated): IAGP from ClinVar PMID:12655567

Genes annotated directly: IAGP from ClinVar (16):
CACHD1, CACNA1D, CHD7, CHMP2B, EIF2S3, HNRNPU, KIAA1210, MT-ND4, MYRF, NAA30, PPFIA3, SENP7, SH2D1A, STAT1, SYN1, UNC80

Further genes annotated to more specific terms (270):
FLNA, DPAGT1, LOC126806422, AMBP, PIEZO2, DYRK1A, CCL5, COL2A1, FGFR2, TLR9, HSPA1A, TBCK, CLCN6, SMAD7, CLCN5, PTGFR, DNASE1, LOC126806432, LIM2, MIR99A, RAF1, DOK7, LEP, AUTS2, NALCN,
HSPG2, IFRD1, HSPA4, LOC126806423, PLA2G4A, EHMT1, C3AR1, IL10, LTA, ALG1, SOD2, TNF, BDNF, SURF1, TLR3, TACR1, IL13, HSPA1B, CYB5A, CAMK2B, ATP1A2, GAMT, RIPK3, FIS1, NOS2,
IGFBP6, CES3, MT3, NFIX, C5, MYLK, MIR127, SERPINE1, MYOD1, IL17A, MIR30B, PIK3CD, HBA2, CNTNAP1, NPSR1, LCT, TLR4, EIF2AK1, CFTR, LAS1L, MT-ND5, SERPINC1, NSD1, CHPT1, RALGAPA1,
RET, PSMB9, NOS3, GDNF, SGMS1, MFN1, S100A9, DCTN1, MIR30A, MED11, MIR223, PRDX6, CCL2, CXCL10, MDH1, HSPA12B, MAGEL2, IL33, NF1, SLC25A11, TGFA, SFTPC, EGR1, ADCY9, MMP1,
GSTP1, ICAM1, BCKDK, EPG5, COL4A5, MIR215, PMPCA, SOD1, KIF5B, TLR5, TARDBP, ACE, ALAD, MIR337, TLX3, PDPN, GABRB1, AMER1, AGT, ADIPOQ, SCNN1A, S100A4, HMBS, SNRNP200, ARID1B,
ADA, TSC2, AGER, TTC21B, CHAMP1, GNAS, TIMP1, SCN2A, MAPK14, MIR135B, RPS6KA3, ALOX5, SLC12A2, MIR126, TNFRSF1B, PSMA4, IL9, F3, LOC126806427, PEX1, C3, MYBPC1, TNNT2, LOC129935184, ATP7A,
SCNN1B, PIGQ, TRIP11, LCN2, NPRL2, SERPINH1, XIAP, THBD, IL1B, NPY, EPAS1, CAPN1, EBF1, SFTPA1, AKR1B1, MIR380, GHRH, GNRH1, MEGF10, CAT, GHRHR, FGFR4, DNAJB4, MMP9, GLS,
MIR128-2, PDCD10, KMT2A, NDST1, GUCY1A1, LZTR1, EFL1, CA1, HBB, NLRP3, ZNF865, KLHL40, LOC126806426, ASXL3, TFPI, TMEM67, MIF, EDN1, IL1RN, MIR26A1, POR, MIR210, ADORA2A, CXCL8, ATAD3A,
NSD2, LOC126806421, TSPAN8, MIR19A, LOC126806424, TCOF1, MIRLET7D, ARMC9, TTN-AS1, ACAA2, KCNJ16, PARP1, C5AR1, LOC126806425, UBE3B, MYO1H, LAMA2, LOC126806430, PHOX2B, TBXA2R, HSD17B10, MFN2, PRPS1, FXR1, ALB,
CCDC39, SKIL, VEGFA, LOC126806429, TNNC2, MIR346, LBX1, ACE2, HMOX1, MIRLET7B, PPBP, CDK13, SFTPA2, TGFB1, NKX2-1, FBN1, EDN3, ADRB2, MIR18A, PLA2G2A, CC2D1A, MUC1, SEPTIN5, DNM1L, PTPN11,
SUPT5H, HBA1, AFG3L2, AFF2, CXCL5, MIR155, SERPINA3, RAMP2, NIPBL, LOC126806428, OAS1, WDR19, SFTPD, VWCE, NPPB, PLAU, MT2A, CCN4, TNFRSF1A, ERF

Identifier: DOID:11162
Synonyms: acute and chronic respiratory failure; acute-on-chronic respiratory failure; Respiratory Depression; Respiratory Insufficiency; respiratory insufficiency/failure; ventilatory depression
Parent terms: is a lung disease; is a Respiration Disorders
Child terms with annotated genes: immunodeficiency 100 (1); neuronal ceroid lipofuscinosis 15 (1); congenital myopathy 9A (1); congenital myopathy 17 (1); congenital myopathy 21 (1); neonatal lethal pontocerebellar hypoplasia, hypotonia, and respiratory insufficiency syndrome (1); asphyxiating thoracic dystrophy 4 (1); asphyxiating thoracic dystrophy 5 (1); myofibrillar myopathy 9 (14); neonatal respiratory failure (4); adult respiratory distress syndrome (116); pulmonary edema (42); newborn respiratory distress syndrome (102); Respiratory Paralysis (1); FETAL AKINESIA, RESPIRATORY INSUFFICIENCY, MICROCEPHALY, POLYMICROGYRIA, AND DYSMORPHIC FACIES (1); Hypoventilation (18); Respiratory Acidosis (1); Airway Obstruction (17); Respiratory Underresponsiveness to Hypoxia and Hypercapnia (1); NEURODEGENERATION WITH DEVELOPMENTAL DELAY, EARLY RESPIRATORY FAILURE, MYOCLONIC SEIZURES, AND BRAIN ABNORMALITIES (1)
